Organism: Homo sapiens
Source: Harmonizome dataset NURSA Protein Complexes
Set type: protein complex
Association: protein-protein complex associations by identification of protein in complex recovered using IP-MS
Measurement: protein complex by immuno-precipitation followed by mass spectrometry

Genes (34):
- XRCC5 (X-ray repair cross complementing 5)
- DCD (dermcidin)
- DLD (dihydrolipoamide dehydrogenase)
- HSPA5 (heat shock protein family A (Hsp70) member 5)
- DIAPH1 (diaphanous related formin 1)
- DSG1 (desmoglein 1)
- VASP (vasodilator stimulated phosphoprotein)
- VIM (vimentin)
- GNL3 (G protein nucleolar 3)
- TUBB2A (tubulin beta 2A class IIa)
- XRCC6 (X-ray repair cross complementing 6)
- HSPA8 (heat shock protein family A (Hsp70) member 8)
- FLNA (filamin A)
- HNRNPR (heterogeneous nuclear ribonucleoprotein R)
- TUBA3E (tubulin alpha 3e)
- HSPA2 (heat shock protein family A (Hsp70) member 2)
- THSD1 (thrombospondin type 1 domain containing 1)
- HSPA1B (heat shock protein family A (Hsp70) member 1B)
- CTDP1 (CTD phosphatase 1)
- PDHX (pyruvate dehydrogenase complex component X)
- LYZ (lysozyme)
- SFRP4 (secreted frizzled related protein 4)
- DBT (dihydrolipoamide branched chain transacylase E2)
- OGDH (oxoglutarate dehydrogenase)
- WDHD1 (WD repeat and HMG-box DNA binding protein 1)
- CNTNAP2 (contactin associated protein 2)
- DLAT (dihydrolipoamide S-acetyltransferase)
- DLST (dihydrolipoamide S-succinyltransferase)
- XPO4 (exportin 4)
- HSPA1L (heat shock protein family A (Hsp70) member 1 like)
- CCDC157 (coiled-coil domain containing 157)
- SPACA7 (sperm acrosome associated 7)
- EEF1A1 (eukaryotic translation elongation factor 1 alpha 1)
- RAB5C (RAB5C, member RAS oncogene family)

Set: BL4901 (CTDP1)
